Organism: Dictyostelium discoideum
Source: Gene Ontology annotations
Aspect: cellular component
Evidence codes: IBA biological aspect of ancestor; IEA electronic annotation

Genes annotated directly (3):
- DDB_G0270040 (hypothetical protein): part of, IEA; IBA
- DDB_G0270150 (centrosomal protein 103 kDa): part of, IBA
- DDB_G0277997 (hypothetical protein): part of, IBA

GO term: Dsl1/NZR complex
A multisubunit tethering complex, i.e. a protein complex involved in mediating the initial interaction between vesicles and the membranes with which they fuse, that is involved in trafficking from the Golgi apparatus to the ER. In Saccharomyces cerevisiae the Dsl1p complex contains Dsl1p, Tip20p, and Sec39p.
Identifier: GO:0070939
Synonyms: Dsl1p complex; NZR complex
Parent terms: is a vesicle tethering complex; is a endoplasmic reticulum protein-containing complex
